Organism: Homo sapiens
Source: Harmonizome dataset HMDB Metabolites of Enzymes
Set type: metabolite
Association: protein-metabolite associations by manual literature curation
Measurement: association by literature curation

Genes (34):
- P4HB (prolyl 4-hydroxylase subunit beta)
- PNLIPRP2 (pancreatic lipase related protein 2 (gene/pseudogene))
- APOA4 (apolipoprotein A4)
- MGLL (monoglyceride lipase)
- PNPLA4 (patatin like domain 4, phospholipase and triacylglycerol lipase)
- PNLIP (pancreatic lipase)
- APOA5 (apolipoprotein A5)
- CEL (carboxyl ester lipase)
- APOE (apolipoprotein E)
- CPT1A (carnitine palmitoyltransferase 1A)
- CPT2 (carnitine palmitoyltransferase 2)
- LIPA (lipase A, lysosomal acid type)
- APOC3 (apolipoprotein C3)
- LPL (lipoprotein lipase)
- LIPG (lipase G, endothelial type)
- LIPE (lipase E, hormone sensitive type)
- MOGAT3 (monoacylglycerol O-acyltransferase 3)
- CD36 (CD36 molecule (CD36 blood group))
- APOA1 (apolipoprotein A1)
- LIPF (lipase F, gastric type)
- MOGAT1 (monoacylglycerol O-acyltransferase 1)
- PLB1 (phospholipase B1)
- LIPC (lipase C, hepatic type)
- MOGAT2 (monoacylglycerol O-acyltransferase 2)
- CETP (cholesteryl ester transfer protein)
- PNPLA3 (patatin like domain 3, 1-acylglycerol-3-phosphate O-acyltransferase)
- DGAT2 (diacylglycerol O-acyltransferase 2)
- CPT1B (carnitine palmitoyltransferase 1B)
- SLC27A1 (solute carrier family 27 member 1)
- PNLIPRP1 (pancreatic lipase related protein 1)
- MTTP (microsomal triglyceride transfer protein)
- DGAT1 (diacylglycerol O-acyltransferase 1)
- CES1 (carboxylesterase 1)
- APOB (apolipoprotein B)

Gene set: TG(22:1(13Z)/16:0/20:2n6)
Link: http://www.hmdb.ca/metabolites/HMDB51446
